Disease: Dursun Syndrome
Species: Rattus norvegicus
Database: Rat Genome Database disease ontology annotations
Identifier: DOID:9003802
Synonyms: pulmonary arterial hypertension, leukopenia, and atrial septal defect
Parent terms: is a severe congenital neutropenia 4; is a atrial heart septal defect; is a syndrome; is a pulmonary hypertension
Evidence codes: ISO sequence orthology

Genes annotated directly (1):
- G6pc3 (glucose 6 phosphatase catalytic subunit 3): ISO from ClinVar PMID:24033266
